# kinetochore assembly

Organism: Candidozyma auris
Source: Gene Ontology annotations
Aspect: biological process
Evidence codes: IEA electronic annotation

The aggregation, arrangement and bonding together of a set of components to form the kinetochore, a multisubunit complex that is located at the centromeric region of DNA and provides an attachment point for the spindle microtubules.

Genes annotated directly (1):
- B9J08_002103: acts upstream of or within, IEA

Further genes annotated to more specific terms (7):
B9J08_000651 B9J08_001693 B9J08_001735 B9J08_001972 B9J08_003381 B9J08_003554 B9J08_003996

Identifier: GO:0051382
Parent terms: is a kinetochore organization; is a protein-containing complex assembly; is a membraneless organelle assembly
Child terms with annotated genes: CENP-A containing chromatin assembly (7)
